Organism: Homo sapiens
Source: ChEA3, ARCHS4 co-expression library
Content: the 300 genes whose expression follows the factor's most closely across public RNA-seq samples

Co-expressed genes (300):
NUFIP2, HNRNPU, XPO1, IPO7, PANK3, QSER1, ICE1, UBR5, SFPQ, TPR, EIF4B, CLTC, NMTRS-TGA3-1, IGHD1-1, IGHD1-14, IGHD1-20, IGHD1-26, IGHD1-7, IGHD1OR15-1A, IGHD1OR15-1B, IGHD2-21, IGHD4-11, IGHD4-17, IGHD4-23, IGHD4-4,
IGHD4OR15-4A, IGHD4OR15-4B, IGHD5-12, IGHD5-18, IGHD5-24, IGHD5-5, IGHD5OR15-5A, IGHD5OR15-5B, IGHD6-13, IGHD6-19, IGHD6-25, IGHD6-6, IGHD7-27, IGHVIII-22-2, TRBD1, TRDD1, TRDD2, TRDD3, ELOCP4, TRIM60P10Y, IGHD3OR15-3A, IGHD3OR15-3B, KRTAP5-14P, TSPY21P, ELOCP13,
YWHAEP2, TSPY16P, IGHD2OR15-2A, IGHD2OR15-2B, MTND3P3, ELOCP9, CDY8P, TOPBP1, LRPPRC, PHF14, CREBZF, SP1, PRKDC, MTND3P20, CHML, KTN1, NSD1, EIF3A, RIF1, TNPO1, ZC3H11A, CD2AP, SERBP1, IGKV2D-36, NUP153,
HUWE1, CSDE1, CANX, TRIP12, ZNF217, ELOCP10, ELOCP34, PURB, KPNB1, RNF169, U2SURP, SYNCRIP, USP34, MED13, TRRAP, BIRC6, RBM12, CRIPTOP1, DDX21, RAD23B, DDX42, CNOT1, USP9YP24, SRSF1, RBM27,
GTF3C4, BRK1P2, USP32, TASOR2, RANBP2, DHX9, TMPO, BAZ1B, G3BP1, NUP205, IGHVII-67-1, HECTD1, MDN1, AHCTF1, PTAR1, PDS5A, PIK3C2A, USP7, STRN, ELOCP17, TM9SF3, ECPAS, TCF20, LARP1, BCLAF1,
TAOK1, AFF4, RBM12B, SMG1, FEM1B, PTPN11, ZDHHC20, ZFP91, RBMY2UP, ZNF664, RAD21, CKAP5, NAP1L1, UBE2V1P7, PTBP3, WDR26, DICER1, LEMD3, ARHGAP11A, HNRNPA2B1, DDX17, ATP11B, MAPK6, NUP50, ANAPC1,
ASCC3, TLK2, UBR4, CAPRIN1, LMNB1, UHMK1, LARP4, IPO5, TICRR, CHD4, YES1, EXO1, BLTP2, MGA, HEATR1, NRAS, TOMM70, NUP155, SMARCC1, DYRK1A, ATAD2, MED13L, SH3BGRL3, AP1G1, NUCKS1,
CBX3, HS2ST1, HNRNPA3, IARS1, RNASEK, SELENOI, HAUS6, RPRD1A, PPP1R15B, ABHD17AP7, ERBIN, ARL5B, ASXL2, NBN, GTF2I, UGGT1, MYSM1, CCNT1, GSK3B, SLK, ANKRD17, SERF2, TRA2B, CDK12, ASXL1,
SLC38A1, XPOT, RC3H2, UQCR11, GCN1, UBP1, BRWD3, TARS1, KIF5B, PPP4R3A, SETD5, ZNF24, SMC4, PIP5K1A, BPTF, USP24, UBE3C, FAM120A, IREB2, CSE1L, ROCK2, ELOCP11, ELOCP16, RLIM, USO1,
CHD8, GABARAP, SACS, MIB1, COPE, WNK1, ELK4, YBX1, TRPM7, MSH6, DMXL1, EIF3E, BLOC1S1, PRPF8, ZNF770, RBM26, BPNT2, MEX3C, TBCB, NR2C2, PRRC2C, USP9X, RYK, PPP4R2, URI1,
EPRS1, CDK13, PRPF40A, CEP192, OXSR1, SKIC3, ARFGEF1, OPA1, RBM15, LARS1, HSPD1, PABPC1, TEAD1, UBR3, SCAF8, ZMYM4, NDUFA11, SSRP1, RCC2, TOMM20, PSME4, RAD17, NDUFAF3, LMAN1, ACIN1,
STT3B, UBTF, EIF3B, EEIG2, IGHV1OR16-2, MACF1, DDX6, KCTD3, UBA2, INCENP, FUBP3, BTAF1, SMCR8, KLHL15, GUK1, TRIM33, SLC38A2, HMMR, IQGAP1, TASOR, PRR14L, SUPT16H, VPS13A, SOCS4, SRRM2

Transcription factor: RBAK (RB associated KRAB zinc finger)
